Organism: Homo sapiens
Source: ChEA3 tissue library, pancreas
Content: genes co-expressed with the factor in samples of this tissue

Co-expressed genes (300):
GTF2IRD2, BAZ2B, USP8, N4BP2L2, ZNF814, ZNF791, ZNF280D, ZNF875, NRDE2, ACACB, CFLAR, BLOC1S6, GABPB2, ZNF439, EFCAB6, SCAND2P, ZNF37A, KIAA1328, TBC1D8B, GFOD2, SLC35E3, ZSCAN30, RPAP2, NOPCHAP1, SFT2D2,
CCDC144BP, ADAMTSL3, AC005086.2, PARP6, SLC25A16, CTB-159G17.3, AC009060.1, AC004824.1, AC004824.2, INPP5B, RP11-286N22.8, ZNF785, DAPK2, FRK, WHAMM, AKAP9, EPB41L4A, ZNF383, RNPC3, MIPOL1, ZNF554, INTU, CATSPER2, SZT2, ZNF611,
KPNA5, MPV17L, ZNF506, CENPC, ZNF7, ATP9B, ASTN2, AC006978.6, SEC14L6, FAM228B, ECHDC2, RNF115, FBXO15, SLC71A3P, SCAPER, TMEM45A, NECTIN4-AS1, SLC30A4, AL691477.1, SGK3, AC017081.1, AC017081.3, URGCP, TANGO2, RP3-449O17.1,
NAIP, BRD10, ENOSF1, AP000347.2, HERC2P9, EFHC1, FCAR, SHPRH, ZNF8, USHBP1, ODF2L, POLR2J3, SLC2A11, DRC3, IGHVII-30-43, ZNF829, AL354822.1, AGO3, ANKRD36B, SULT1B1, MROH7, ZNF233, RP11-568K15.1, C2orf92, PCDHGA8,
SLFN12L, NKTR, ZNF101, PEX26, FAM241A, HINFP, OPA3, ASB3, MORC4, PCF11, CYP3A5, ANKRD12, STRC, RPS6KL1, CARD14, UBAP1L, CFAP44, ZNF37BP, GK5, SLC26A8, C3orf62, ZNF713, ZNF26, STAG3L2, ANKS3,
AC073657.1, ZNF224, GOLGB1, ESCO1, EPC1, ADAM32, CCDC159, LRP5L, C5AR2, BPTF, SAFB2, ORAI2, SPN, ZNF264, PATJ, STAG3L3, TRIM52, CCDC30, GPR155, SPDYE10, FCRL5, ORC4, TMEM212, PA2G4P4, CCDC200,
NFX1, AC131263.1, FBXW12, TMEM182, SREK1, SPATA6L, FAM227A, AC090154.1, RP11-526A4.1, CLK3, EP400P1, NEIL1, AC007347.1, ZMAT1, MDM4, TCF25, ZNF789, CASP16P, XPNPEP3, SPDYE16, YJU2B, CCDC57, LCLAT1, ZNF529, ZNF665,
RPP14, WDR73, SEPTIN7P2, RASEF, ING5, AC007000.10, CCDC122, SYNE2, TSLIG3C, RAB3IP, AC093826.1, NMNAT1, CFAP221, ZNF793, TIMM23B, ZNF266, PCDHGA6, LRRC37A2, CRYBB2P1, MYLK3, UPF3A, ZNF440, C2orf81, RP11-616K22.1, CROCCP3,
ZNF765, IFT172, ZNF671, COG7, AF111168.1, BOD1L1, ZNF471, RP11-1264N5.1, REV1, CHD2, LRIG2, AC073333.1, AP000347.4, SIDT1, SECISBP2, CEACAM19, RBM25, CBFA2T2, POLR2J2, SLC9A4, PPP1R9A, MT-ATP8, LINC02210, CTD-2554C21.2, WASH6P,
NUTM2D, PEAK1, GOLGA2P5, CTC-281F24.3, LDHAL6CP, ZNF556, ADGRD2, IL12RB1, AL023875.1, MCF2L, VPS13B, EPPIN, AL365202.1, CDC42BPA, ABCC9, MPHOSPH8, GNRHR2, FAM106A, ZNF891, CHKB, ZNF347, ZNF774, IQCF3, PPP1R13B, ZBTB8A,
PLA2G4C, MR1, NSRP1, CCDC169, CLN5, YIPF4, ZNF844, GTF2IP20, UGGT2, NIBAN3, AL354828.2, UBE2Q2P1, ZNF382, LUC7L, MAGI2, RP11-484D2.3, FSIP2, LRRC57, ATP6V0A2, TRMT9B, ALPK1, HOOK2, GCC2, AC005077.8, CNKSR3,
MAB21L3, HSF4, AL132640.1, RUNDC1, RP11-252A24.2, TMEM192, FTO, SPDYE3, HTN1, MT-ND6, EVA1C, CH17-472G23.4, RP11-437B10.1, SACK1F, POU5F2, NPIPB5, RPS6KA5, CHST12, AVIL, PCSK7, RAB4B, LHFPL5, ZNF432, DUSP18, CFAP74

Transcription factor: GTF2IRD2B (GTF2I repeat domain containing 2B)
